# miRNA-mediated post-transcriptional gene silencing (part 4 of 4)

Organism: Homo sapiens
Source: Gene Ontology annotations
Aspect: biological process
Evidence codes: HDA high-throughput direct assay; IBA biological aspect of ancestor; IDA direct assay; IEA electronic annotation; IGI genetic interaction; IMP mutant phenotype; ISS sequence or structural similarity; NAS non-traceable author statement; TAS traceable author statement

A post-transcriptional gene silencing pathway in which regulatory microRNAs (miRNAs) elicit silencing of specific target genes. miRNAs are endogenous 21-24 nucleotide small RNAs processed from stem-loop RNA precursors (pre-miRNAs). Once incorporated into a RNA-induced silencing complex (RISC), miRNAs can downregulate protein production by either of two posttranscriptional mechanisms: endonucleolytic cleavage of the RNA (often mRNA) or mRNA translational repression, usually accompanied by poly-A tail shortening and subsequent degradation of the mRNA. miRNAs are present in all the animals and in plants, whereas siRNAs are present in lower animals and in plants.

Complexes and other annotated entities, continued:
- Hsa-Mir-383-v1_pre stem-loop: involved in, IEA
- HSALNT0294149: involved in, IEA
- HSALNT0096108: involved in, IEA
- HSALNT0248617: involved in, IEA
- long non-coding RNA NONHSAT192101.1: involved in, IEA
- HSALNT0269657: involved in, IEA
- HSALNT0223265: involved in, IEA
- HSALNT0211301: involved in, IEA
- microRNA MIR811: involved in, IEA
- HSALNT0193683: involved in, IEA
- HSALNT0110891: involved in, IEA
- microRNA hsa-mir-376c precursor: involved in, IEA
- Hsa-Mir-430-P31a_pre stem-loop: involved in, IEA
- Hsa-Mir-1251_pre stem-loop: involved in, IEA
- mir-196 microRNA precursor family: involved in, IEA
- HSALNT0152353: involved in, IEA
- HSALNT0228186: involved in, IEA
- hsa-miR-7-5p: involved in, IDA (has input KLF4; occurs in endothelial cell of umbilical vein; negatively regulates sprouting angiogenesis) PMID:27431648; IDA (has input INSR; occurs in neuron; part of negative regulation of insulin receptor signaling pathway; has input IRS2; occurs in neuron) PMID:31501273
- non-protein coding lnc-CSRNP3-9:6: involved in, IEA
- HSALNT0354831: involved in, IEA
- microRNA mir-1275: involved in, IEA
- miR-106a-363 cluster host gene (MIR106AHG): involved in, IEA
- HSALNT0075449: involved in, IEA
- HSALNT0004735: involved in, IEA
- HOXA10 antisense RNA: involved in, IEA
- HSALNT0051666: involved in, IEA
- HSALNT0011410: involved in, IEA
- HSALNT0327943: involved in, IEA
- mir-7 microRNA precursor: involved in, IEA
- HSALNT0222881: involved in, IEA
- HSALNT0391814: involved in, IEA
- microRNA mir-575: involved in, IEA
- Hsa-Mir-181-P1b_pre stem-loop: involved in, IEA
- microRNA mir-760: involved in, IEA
- non-protein coding lnc-DNASE1L2-2:13: involved in, IEA
- microRNA hsa-mir-499b precursor: involved in, IEA
- HSALNT0199008: involved in, IEA
- Hsa-Let-7-P2b2_pre stem-loop: involved in, IEA
- LHRI_LNC892.1: involved in, IEA
- Hsa-Mir-10-P1c-v1_pre stem-loop: involved in, IEA
- Hsa-Mir-370_pre stem-loop: involved in, IEA
- HSALNT0327949: involved in, IEA
- Hsa-Mir-124-P1-v1_pre stem-loop: involved in, IEA
- Hsa-Mir-430-P41b_pre stem-loop: involved in, IEA
- HSALNT0155716: involved in, IEA
- HSALNT0001410: involved in, IEA
- PREDICTED lncRNA (TCONS_00011103): involved in, IEA
- hsa-miR-23b-3p: involved in, IGI with RNAcentral:URS00005540D2_9606 (has input SPRY2; occurs in endothelial cell of umbilical vein; has input SEMA6A; occurs in endothelial cell of umbilical vein; has input SEMA6D) PMID:21536891; IDA (has input SRC; occurs in prostate gland; has input AKT2; occurs in prostate gland; causally upstream of negative regulation of phosphatidylinositol 3-kinase/protein kinase B signal transduction) PMID:23074286; IDA (has input CCM2; occurs in endothelial cell of umbilical vein; has input TJP1; occurs in endothelial cell of umbilical vein) PMID:27741223; IDA (has input JAM3; occurs in endothelial cell of umbilical vein) PMID:27741223; 4 more
- microRNA 3180-2: involved in, IEA
- non-protein coding lnc-IDE-3:2: involved in, IEA
- HSALNT0296536: involved in, IEA
- HSALNT0009556: involved in, IEA
- microRNA hsa-mir-532 precursor: involved in, IEA
- HSALNT0341801: involved in, IEA
- MIR9-2 host gene, transcript variant 8 (MIR9-2HG): involved in, IEA
- Hsa-Mir-101-P1-v1_pre stem-loop: involved in, IEA
- non-protein coding lnc-GRM4-1:2: involved in, IEA
- HSALNT0296527: involved in, IEA
- HSALNT0345126: involved in, IEA
- Hsa-Mir-101-P2-v1_pre stem-loop: involved in, IEA
- Hsa-Mir-105-P2_pre stem-loop: involved in, IEA
- non-protein coding lnc-AAGAB-1:41: involved in, IEA
- Hsa-Mir-339_pre stem-loop: involved in, IEA
- Hsa-Mir-96-P1_pre stem-loop: involved in, IEA
- HSALNT0230951: involved in, IEA
- mir-194 microRNA precursor family: involved in, IEA
- HSALNT0290179: involved in, IEA
- non-protein coding lnc-GNG5-9:3: involved in, IEA
- HSALNT0019248: involved in, IEA
- Hsa-Mir-199-P2-v3_pre stem-loop: involved in, IEA
- HSALNT0004031: involved in, IEA
- HSALNT0273191: involved in, IEA
- HSALNT0339924: involved in, IEA
- HSALNT0330175: involved in, IEA
- Hsa-Mir-154-P26_pre stem-loop: involved in, IEA
- microRNA mir-23: involved in, IEA
- HSALNT0348966: involved in, IEA
- long non-coding RNA NONHSAT216778.1: involved in, IEA
- SPACA6 antisense RNA 1 (SPACA6-AS1): involved in, IEA
- long intergenic non-protein coding RNA 472: involved in, IEA
- HSALNT0079254: involved in, IEA
- non-protein coding lnc-ARHGAP26-4:22: involved in, IEA
- mir-100-let-7a-2-mir-125b-1 cluster host gene: involved in, IEA
- HSALNT0096080: involved in, IEA
- Hsa-Mir-29-P1d-v1_pre stem-loop: involved in, IEA
- HSALNT0330579: involved in, IEA
- Hsa-Mir-19-P2a_pre stem-loop: involved in, IEA
- microRNA mir-500: involved in, IEA
- microRNA mir-557: involved in, IEA
- Hsa-Mir-430-P21_pre stem-loop: involved in, IEA
- HSALNT0128030: involved in, IEA
- Hsa-Mir-459_pre stem-loop: involved in, IEA
- Hsa-Mir-214-v1_pre stem-loop: involved in, IEA
- HSALNT0017515: involved in, IEA
- Hsa-Mir-103-P2_pre stem-loop: involved in, IEA
- Hsa-Mir-770_pre stem-loop: involved in, IEA
- HSALNT0073946: involved in, IEA
- Hsa-Mir-9-P2_pre stem-loop: involved in, IEA
- Hsa-Mir-187_pre stem-loop: involved in, IEA
- miR-91-precursor-13 micro RNA: involved in, IEA
- Hsa-Mir-676_pre stem-loop: involved in, IEA
- HSALNT0330171: involved in, IEA
- Hsa-Mir-330-v1_pre stem-loop: involved in, IEA
- HSALNT0220777: involved in, IEA
- Hsa-Mir-181-P1a_pre stem-loop: involved in, IEA
- non-protein coding lnc-AAGAB-1:42: involved in, IEA
- non-protein coding lnc-AAGAB-1:43: involved in, IEA
- microRNA mir-340: involved in, IEA
- HSALNT0086335: involved in, IEA
- Hsa-Mir-361-v1_pre stem-loop: involved in, IEA
- Hsa-Mir-148-P3_pre stem-loop: involved in, IEA
- Hsa-Mir-345_pre stem-loop: involved in, IEA
- HSALNT0333491: involved in, IEA
- mir-99a-let-7c cluster host gene: involved in, IEA
- microRNA hsa-mir-122b precursor: involved in, IEA
- MIR122 host gene: involved in, IEA
- PREDICTED lncRNA (TCONS_00214865): involved in, IEA
- non-protein coding lnc-PRAME-7:1: involved in, IEA
- HSALNT0107176: involved in, IEA
- Hsa-Mir-430-P17_pre stem-loop: involved in, IEA
- microRNA miR-98-precursor-X: involved in, IEA
- Hsa-Mir-219-P2_pre stem-loop: involved in, IEA
- Hsa-Mir-430-P2_pre stem-loop: involved in, IEA
- HSALNT0264213: involved in, IEA
- HSALNT0241993: involved in, IEA
- Hsa-Mir-147-v2_pre stem-loop: involved in, IEA
- non-protein coding lnc-TSPOAP1-1:1: involved in, IEA
- HSALNT0302275: involved in, IEA
- Hsa-Mir-455-v1_pre stem-loop: involved in, IEA
- HSALNT0123958: involved in, IEA
- microRNA miR-103-precursor-20: involved in, IEA
- miR-19a-precursor-13 micro RNA: involved in, IEA
- microRNA hsa-mir-543 precursor: involved in, IEA
- Hsa-Mir-137-P1-v1_pre stem-loop: involved in, IEA
- non-protein coding lnc-FNBP1L-2:6: involved in, IEA
- Hsa-Mir-154-P6a-v2_pre stem-loop: involved in, IEA
- Hsa-Mir-199-P1-v2_pre stem-loop: involved in, IEA
- HSALNT0333492: involved in, IEA
- HSALNT0354799: involved in, IEA
- Hsa-Mir-504-v2_pre stem-loop: involved in, IEA
- HSALNT0149782: involved in, IEA
- Hsa-Mir-30-P1b_pre stem-loop: involved in, IEA
- HSALNT0295731: involved in, IEA
- HSALNT0107171: involved in, IEA
- mir-30 microRNA precursor: involved in, IEA
- novel transcript, antisense to NCOA4: involved in, IEA
- HSALNT0107178: involved in, IEA
- microRNA mir-3180: involved in, IEA
- Hsa-Mir-430-P25_pre stem-loop: involved in, IEA
- Hsa-Mir-425_pre stem-loop: involved in, IEA
- Hsa-Mir-1307_pre stem-loop: involved in, IEA
- HSALNT0296533: involved in, IEA
- non-protein coding lnc-GNG5-9:2: involved in, IEA
- HSALNT0264120: involved in, IEA
- non-protein coding lnc-DNASE1L2-2:10: involved in, IEA
- Hsa-Mir-324_pre stem-loop: involved in, IEA
- non-protein coding lnc-HMGA1-9:1: involved in, IEA
- Hsa-Mir-375_pre stem-loop: involved in, IEA
- non-protein coding lnc-NNT-2:7: involved in, IEA
- HSALNT0348965: involved in, IEA
- non-protein coding lnc-ABCG5-4:1: involved in, IEA
- Hsa-Mir-17-P4c_pre stem-loop: involved in, IEA
- microRNA mir-672: involved in, IEA
- HSALNT0200930: involved in, IEA
- Hsa-Mir-8-P2b_pre stem-loop: involved in, IEA
- long non-coding RNA NONHSAT204426.1: involved in, IEA
- HSALNT0394645: involved in, IEA
- HSALNT0151990: involved in, IEA
- Hsa-Mir-423_pre stem-loop: involved in, IEA
- Hsa-Mir-361-v2_pre stem-loop: involved in, IEA
- non-protein coding lnc-HOXB8-1:12: involved in, IEA
- microRNA hsa-mir-451b precursor: involved in, IEA
- HSALNT0271328: involved in, IEA
- HSALNT0247110: involved in, IEA
- non-protein coding lnc-C19orf57-6:5: involved in, IEA
- Hsa-Mir-430-P15_pre stem-loop: involved in, IEA
- non-protein coding lnc-IDE-3:1: involved in, IEA
- HSALNT0258388: involved in, IEA
- Hsa-Mir-430-P36_pre stem-loop: involved in, IEA
- microRNA mir-384: involved in, IEA
- non-protein coding lnc-ZNF169-7:1: involved in, IEA
- Hsa-Mir-147-v1_pre stem-loop: involved in, IEA
- HSALNT0330181: involved in, IEA
- non-protein coding lnc-GNG5-9:4: involved in, IEA
- HSALNT0128846: involved in, IEA
- HSALNT0361544: involved in, IEA
- PREDICTED lncRNA (TCONS_00214856): involved in, IEA
- HSALNT0160653: involved in, IEA
- CPB2 antisense RNA 1: involved in, IEA
- HSALNT0096064: involved in, IEA
- HSALNT0280417: involved in, IEA
- Hsa-Mir-430-P40b_pre stem-loop: involved in, IEA
- Hsa-Mir-134_pre stem-loop: involved in, IEA
- Hsa-Mir-430-P29c_pre stem-loop: involved in, IEA
- non-protein coding lnc-LGMN-2:3: involved in, IEA
- microRNA mir-290: involved in, IEA
- Hsa-Mir-19-P1a_pre stem-loop: involved in, IEA
- HSALNT0330577: involved in, IEA
- Hsa-Mir-154-P32_pre stem-loop: involved in, IEA
- Hsa-Mir-30-P2a_pre stem-loop: involved in, IEA
- HSALNT0374562: involved in, IEA
- HSALNT0128028: involved in, IEA
- non-protein coding lnc-ADGRL2-12:2: involved in, IEA
- Hsa-Mir-135-P2_pre stem-loop: involved in, IEA
- HSALNT0262109: involved in, IEA
- HSALNT0280523: involved in, IEA
- HSALNT0398783: involved in, IEA
- HSALNT0308490: involved in, IEA
- non-protein coding lnc-LGMN-2:7: involved in, IEA
- Hsa-Mir-430-P38_pre stem-loop: involved in, IEA
- HSALNT0354986: involved in, IEA
- non-protein coding lnc-TRIM45-1:8: involved in, IEA
- HSALNT0324533: involved in, IEA
- mir-219 microRNA precursor family: involved in, IEA
- Hsa-Mir-1306_pre stem-loop: involved in, IEA
- LHRI_LNC1842.5: involved in, IEA
- Hsa-Mir-541_pre stem-loop: involved in, IEA
- Hsa-Mir-224_pre stem-loop: involved in, IEA
- Hsa-Mir-432_pre stem-loop: involved in, IEA
- HSALNT0152343: involved in, IEA
- Hsa-Mir-26-P2_pre stem-loop: involved in, IEA
- Hsa-Mir-154-P12_pre stem-loop: involved in, IEA
- microRNA mir-449: involved in, IEA
- Hsa-Mir-154-P23_pre stem-loop: involved in, IEA
- Hsa-Mir-103-P4_pre stem-loop: involved in, IEA
- HSALNT0368715: involved in, IEA
- Hsa-Mir-17-P1c_pre stem-loop: involved in, IEA
- HSALNT0029810: involved in, IEA
- Hsa-Mir-430-P28_pre stem-loop: involved in, IEA
- Hsa-Mir-124-P2-v2_pre stem-loop: involved in, IEA
- microRNA mir-924: involved in, IEA
- PREDICTED lncRNA (TCONS_00214860): involved in, IEA
- microRNA mir-223: involved in, IDA (has input ITGB1; occurs in endothelial cell of umbilical vein) PMID:24044949; IDA (has input IRAK1; occurs in macrophage) PMID:27158353
- Hsa-Let-7-P2c3_pre stem-loop: involved in, IEA
- HSALNT0294155: involved in, IEA
- PREDICTED lncRNA (TCONS_00214863): involved in, IEA
- non-protein coding lnc-HNRNPA2B1-10:2: involved in, IEA
- Hsa-Mir-430-P37c_pre stem-loop: involved in, IEA
- non-protein coding lnc-SF3B2-2:1: involved in, IEA
- MIR423: involved in, IDA (has input CDKN1A) PMID:20190813; IEA
- Hsa-Mir-30-P1d_pre stem-loop: involved in, IEA
- PREDICTED lncRNA (TCONS_00214866): involved in, IEA
- Hsa-Mir-138-P1_pre stem-loop: involved in, IEA
- Hsa-Mir-92-P1c_pre stem-loop: involved in, IEA
- microRNA mir-584: involved in, IEA
- maternally expressed 3, transcript variant 18 (MEG3): involved in, IEA
- HSALNT0332986: involved in, IEA
- non-protein coding lnc-DDX58-8:5: involved in, IEA
- Hsa-Mir-154-P9_pre stem-loop: involved in, IEA
- HSALNT0408524: involved in, IEA
- HSALNT0403175: involved in, IEA
- Hsa-Mir-142-P2-v4_pre stem-loop: involved in, IEA
- non-protein coding lnc-MON2-2:10: involved in, IEA
- Hsa-Mir-194-P4_pre stem-loop: involved in, IEA
- novel transcript, antisense to RUBCN: involved in, IEA
- HSALNT0368714: involved in, IEA
- non-protein coding lnc-NOMO3-1:1: involved in, IEA
- microRNA hsa-mir-889 precursor: involved in, IEA
- HSALNT0296528: involved in, IEA
- non-protein coding lnc-ARHGAP26-4:13: involved in, IEA
- Hsa-Mir-137-P1-v2_pre stem-loop: involved in, IEA
- HSALNT0028402: involved in, IEA
- non-protein coding lnc-ZNF169-7:2: involved in, IEA
- non-protein coding lnc-TRPC4AP-1:2: involved in, IEA
- microRNA mir-216: involved in, IEA
- HSALNT0178491: involved in, IEA
- HSALNT0120363: involved in, IEA
- non-protein coding lnc-RSPH14-1:1: involved in, IEA
- HSALNT0001409: involved in, IEA
- HSALNT0237236: involved in, IEA
- HSALNT0193534: involved in, IEA
- Hsa-Mir-192-P4_pre stem-loop: involved in, IEA
- microRNA MIR1846: involved in, IEA
- Hsa-Mir-430-P32_pre stem-loop: involved in, IEA
- Hsa-Mir-489-v1_pre stem-loop: involved in, IEA
- Hsa-Mir-338-P2_pre stem-loop: involved in, IEA
- HSALNT0396087: involved in, IEA
- non-protein coding lnc-C19orf57-6:1: involved in, IEA
- HSALNT0224178: involved in, IEA
- mir-124 microRNA precursor family: involved in, IEA
- microRNA mir-190: involved in, IEA
- microRNA miR-24-precursor-19: involved in, IEA
- Hsa-Mir-105-P1_pre stem-loop: involved in, IEA
- HSALNT0152352: involved in, IEA
- microRNA 3180-1: involved in, IEA
- Hsa-Mir-1287_pre stem-loop: involved in, IEA
- Hsa-Mir-138-P2_pre stem-loop: involved in, IEA
- HSALNT0178493: involved in, IEA
- Hsa-Mir-181-P1c_pre stem-loop: involved in, IEA
- Hsa-Mir-29-P1d-v2_pre stem-loop: involved in, IEA
- Hsa-Mir-24-P2_pre stem-loop: involved in, IEA
- HSALNT0384064: involved in, IEA
- LHRI_LNC685.3: involved in, IEA
- Hsa-Mir-208-P1-v1_pre stem-loop: involved in, IEA
- Hsa-Mir-199-P3-v2_pre stem-loop: involved in, IEA
- HSALNT0128029: involved in, IEA
- non-protein coding lnc-GRM1-13:3: involved in, IEA
- microRNA hsa-mir-485 precursor: involved in, IEA
- HSALNT0041389: involved in, IEA
- PREDICTED lncRNA (TCONS_00011101): involved in, IEA
- mir-129 microRNA precursor family: involved in, IEA
- HSALNT0249272: involved in, IEA
- microRNA mir-375: involved in, IEA
- HSALNT0280424: involved in, IEA
- Hsa-Mir-218-P2_pre stem-loop: involved in, IEA
- CACNA2D1 antisense RNA 1 (CACNA2D1-AS1): involved in, IEA
- HSALNT0091016: involved in, IEA
- miR-101-precursor-9 micro RNA: involved in, IEA
- LHRI_LNC1842.12: involved in, IEA
- HSALNT0362798: involved in, IEA
- non-protein coding lnc-ARHGAP26-4:33: involved in, IEA
- MIR9-2 host gene, transcript variant 12 (MIR9-2HG): involved in, IEA
- Hsa-Mir-219-P2-as_pre stem-loop: involved in, IEA
- long non-coding RNA NONHSAT159646.1: involved in, IEA
- HSALNT0009557: involved in, IEA
- Hsa-Mir-17-P4d_pre stem-loop: involved in, IEA
- Hsa-Mir-144-v2_pre stem-loop: involved in, IEA
- Hsa-Mir-10-P3b_pre stem-loop: involved in, IEA
- HSALNT0223263: involved in, IEA
- HSALNT0296531: involved in, IEA
- HSALNT0294146: involved in, IEA
- HSALNT0330583: involved in, IEA
- HSALNT0254849: involved in, IEA
- Hsa-Mir-15-P1c_pre stem-loop: involved in, IEA
- Hsa-Mir-383-v2_pre stem-loop: involved in, IEA
- HSALNT0110473: involved in, IEA
- HSALNT0330180: involved in, IEA
- HSALNT0269581: involved in, IEA
- Hsa-Mir-362-P4_pre stem-loop: involved in, IEA
- Hsa-Mir-217-v2_pre stem-loop: involved in, IEA
- HSALNT0290178: involved in, IEA
- microRNA hsa-mir-219b precursor: involved in, IEA
- mir-1 microRNA precursor family: involved in, IEA
- HSALNT0335063: involved in, IEA
- Hsa-Mir-551-P1_pre stem-loop: involved in, IEA
- Hsa-Mir-34-P1_5p (mature (guide)): involved in, IDA (has input MAP2K1; negatively regulates ERK1 and ERK2 cascade; negatively regulates cell population proliferation) PMID:20299489
- Hsa-Mir-148-P4_pre stem-loop: involved in, IEA
- HSALNT0230952: involved in, IEA
- Hsa-Mir-17-P1d_pre stem-loop: involved in, IEA
- microRNA mir-207: involved in, IEA
- Hsa-Mir-489-v2_pre stem-loop: involved in, IEA
- non-protein coding lnc-ZNF169-7:4: involved in, IEA
- Hsa-Mir-147-v1_3p (mature (guide)): involved in, IGI with IL1B (occurs in astrocyte; has input ADAM15) PMID:29384235
- MIR137 host gene: involved in, IEA
- HSALNT0277517: involved in, IEA
- Hsa-Mir-132-P1_pre stem-loop: involved in, IEA
- HSALNT0364855: involved in, IEA
- microRNA 3180-4: involved in, IEA
- Hsa-Mir-30-P1a_pre stem-loop: involved in, IEA
- Hsa-Mir-34-P1_pre stem-loop: involved in, IEA
- Hsa-Mir-132-P2_pre stem-loop: involved in, IEA
- hsa-miR-155-5p: involved in, IMP (has input APC) PMID:19136465; IMP (occurs in dendritic cell; part of response to lipopolysaccharide; has input BACH1) PMID:19193853; IMP (occurs in dendritic cell; part of response to lipopolysaccharide; has input CEBPB) PMID:19193853; IMP (occurs in dendritic cell; part of response to lipopolysaccharide; has input TAB2) PMID:19193853; 21 more
- HSALNT0166900: involved in, IEA
- non-protein coding lnc-AUH-2:2: involved in, IEA
- microRNA mir-28: involved in, IEA
- ATOH7: involved in, IEA
- HSALNT0403507: involved in, IEA
- HSALNT0296532: involved in, IEA
- microRNA mir-515: involved in, IEA
- Hsa-Let-7-P2a2_pre stem-loop: involved in, IEA
- Hsa-Mir-320-P3_pre stem-loop: involved in, IEA
- Pri-miR-16-2 (78-MER) from Homo sapiens (PDB 6V5B, chain D): involved in, IEA
- Hsa-Mir-362-P3b_pre stem-loop: involved in, IEA
- non-protein coding lnc-IGFBP3-1:1: involved in, IEA
- HSALNT0120364: involved in, IEA
- Hsa-Mir-450-P1_pre stem-loop: involved in, IEA
- Hsa-Mir-30-P2d_pre stem-loop: involved in, IEA
- Hsa-Mir-101-P2-v2_pre stem-loop: involved in, IEA
- HSALNT0086333: involved in, IEA
- Hsa-Let-7-P1c_pre stem-loop: involved in, IEA
- HSALNT0131021: involved in, IEA
- Hsa-Mir-194-P2_pre stem-loop: involved in, IEA
- Hsa-Mir-96-P2_pre stem-loop: involved in, IEA
- HSALNT0021623: involved in, IEA
- non-protein coding lnc-GOLGA8H-119:4: involved in, IEA
- HSALNT0167408: involved in, IEA
- non-protein coding lnc-SRPRA-8:1: involved in, IEA
- Homo sapiens: involved in, IEA
- non-protein coding lnc-ZNF568-2:1: involved in, IEA
- maternally expressed 3, transcript variant 16 (MEG3): involved in, IEA
- microRNA mir-182: involved in, IEA
- Hsa-Mir-154-P21_pre stem-loop: involved in, IEA
- non-protein coding lnc-GNG5-9:1: involved in, IEA
- non-protein coding lnc-ZFAT-1:6: involved in, IEA
- non-protein coding lnc-ZNF169-7:7: involved in, IEA
- HSALNT0275250: involved in, IEA
- Hsa-Mir-296_pre stem-loop: involved in, IEA
- Hsa-Mir-23-P2_pre stem-loop: involved in, IEA
- HSALNT0403514: involved in, IEA
- non-protein coding lnc-MON2-2:8: involved in, IEA
- HSALNT0147131: involved in, IEA
- Hsa-Mir-29-P1b-v2_pre stem-loop: involved in, IEA
- HSALNT0403515: involved in, IEA
- HSALNT0345154: involved in, IEA
- HSALNT0338443: involved in, IEA
- microRNA hsa-mir-329 precursor (hsa-mir-329-1): involved in, IEA
- maternally expressed 3, transcript variant 20 (MEG3): involved in, IEA
- HSALNT0344256: involved in, IEA
- hsa-miR-224-5p: involved in, IDA (has input MBD2) PMID:23770133; IDA (part of negative regulation of canonical Wnt signaling pathway; has input FZD5) PMID:27323393; IDA (has input PCSK9) PMID:28036293; IDA (has input PCSK9; occurs in hepatocyte) PMID:29230236
- HSALNT0165556: involved in, IEA
- Hsa-Mir-433_pre stem-loop: involved in, IEA
- HSALNT0311512: involved in, IEA
- microRNA mir-652: involved in, IEA
- HSALNT0009554: involved in, IEA
- HSALNT0051672: involved in, IEA
- HSALNT0141336: involved in, IEA
- HSALNT0272107: involved in, IEA
- HSALNT0390397: involved in, IEA
- HSALNT0224175: involved in, IEA
- HSALNT0403084: involved in, IEA
- microRNA mir-562: involved in, IEA
- partial pri-hsa-miRNA 196b spliced variant 1: involved in, IEA
- HSALNT0330177: involved in, IEA
- Hsa-Mir-154-P28-v1_pre stem-loop: involved in, IEA
- mir-24 microRNA precursor family: involved in, IEA
- HSALNT0247111: involved in, IEA
- long intergenic non-protein coding RNA, p53 induced transcript: involved in, IEA
- Hsa-Mir-430-P16b_pre stem-loop: involved in, IEA
- Hsa-Let-7-P2c1_pre stem-loop: involved in, IEA
- microRNA mir-650: involved in, IEA
- non-protein coding lnc-ZNF169-7:9: involved in, IEA
- HSALNT0175381: involved in, IEA
- non-protein coding lnc-ARHGAP26-4:32: involved in, IEA
- microRNA mir-186: involved in, IEA
- Hsa-Mir-10-P2d_pre stem-loop: involved in, IEA
- microRNA mir-279: involved in, IEA
- HSALNT0218124: involved in, IEA
- Hsa-Mir-885_pre stem-loop: involved in, IEA
- Hsa-Mir-491_pre stem-loop: involved in, IEA
- microRNA hsa-mir-329 precursor (hsa-mir-329-2): involved in, IEA
- HSALNT0011292: involved in, IEA
- HSALNT0089744: involved in, IEA
- Hsa-Mir-320-P2b_pre stem-loop: involved in, IEA
- HSALNT0345130: involved in, IEA
- hsa-miR-124-3p: involved in, IDA (has input ITGB1) PMID:21112327; IDA (has input ITGB1) PMID:22085528; IDA (has input CCN2) PMID:22085528; IDA (has input RHOG) PMID:22085528; 13 more
- non-protein coding lnc-C11orf88-1:1: involved in, IEA
- Hsa-Mir-33-P1_pre stem-loop: involved in, IEA
- mir-34 microRNA precursor family: involved in, IEA
- Hsa-Mir-430-P14_pre stem-loop: involved in, IEA
- HSALNT0339929: involved in, IEA
- Hsa-Mir-135-P1_pre stem-loop: involved in, IEA
- Hsa-Mir-17-P2c_pre stem-loop: involved in, IEA
- non-protein coding lnc-OLIG3-4:1: involved in, IEA
- Hsa-Mir-26-P1_pre stem-loop: involved in, IEA
- lncMGC1: involved in, IEA
- long non-coding RNA NONHSAT223577.1: involved in, IEA
- PREDICTED lncRNA (TCONS_00214855): involved in, IEA
- Hsa-Mir-8-P1b_pre stem-loop: involved in, IEA
- Hsa-Mir-130-P3b_pre stem-loop: involved in, IEA
- HSALNT0107177: involved in, IEA
- non-protein coding lnc-RHOB-21:1: involved in, IEA
- novel transcript, antisense to MEST: involved in, IEA
- non-protein coding lnc-ARHGAP26-4:18: involved in, IEA
- HSALNT0271750: involved in, IEA
- non-protein coding lnc-TSPOAP1-1:2: involved in, IEA
- HSALNT0074597: involved in, IEA
- HSALNT0365085: involved in, IEA
- Hsa-Mir-342_pre stem-loop: involved in, IEA
- Hsa-Mir-23-P3_pre stem-loop: involved in, IEA
- HSALNT0122632: involved in, IEA
- long non-coding RNA NONHSAT170736.1: involved in, IEA
- HSALNT0001406: involved in, IEA
- Hsa-Mir-628_pre stem-loop: involved in, IEA
- mir-9/mir-79 microRNA precursor family: involved in, IEA
- HSALNT0021621: involved in, IEA
- non-protein coding lnc-ZNF169-7:5: involved in, IEA
- HSALNT0004675: involved in, IEA
- HSALNT0261240: involved in, IEA
- Hsa-Mir-10-P2c_pre stem-loop: involved in, IEA
- PREDICTED lncRNA (TCONS_00126194): involved in, IEA
- HSALNT0327936: involved in, IEA
- mir-2985-2 microRNA precursor: involved in, IEA
- microRNA mir-708: involved in, IEA
- Hsa-Mir-26-P4_pre stem-loop: involved in, IEA
- non-protein coding lnc-CSRNP3-9:5: involved in, IEA
- Hsa-Mir-338-P2-as_pre stem-loop: involved in, IEA
- HSALNT0178492: involved in, IEA
- HSALNT0096118: involved in, IEA
- Hsa-Mir-129-P1_pre stem-loop: involved in, IEA
- Hsa-Mir-17-P2a_pre stem-loop: involved in, IEA
- HSALNT0080104: involved in, IEA
- HSALNT0247112: involved in, IEA
- HSALNT0224292: involved in, IEA
- non-protein coding lnc-MON2-2:9: involved in, IEA
- Hsa-Mir-103-P1_pre stem-loop: involved in, IEA
- Hsa-Mir-19-P2c_pre stem-loop: involved in, IEA
- HSALNT0283512: involved in, IEA
- HSALNT0302273: involved in, IEA
- Hsa-Mir-15-P1d_pre stem-loop: involved in, IEA
- mir-133 microRNA precursor family: involved in, IEA
- HSALNT0254853: involved in, IEA
- Hsa-Mir-430-P27_pre stem-loop: involved in, IEA
- mir-16 microRNA precursor family: involved in, IEA
- Hsa-Let-7-P2b1_pre stem-loop: involved in, IEA
- HSALNT0179458: involved in, IEA
- microRNA hsa-mir-376a precursor (hsa-mir-376a-2): involved in, IEA
- PREDICTED lncRNA (TCONS_00214862): involved in, IEA
- Hsa-Mir-430-P29a_pre stem-loop: involved in, IEA
- HSALNT0028400: involved in, IEA
- HSALNT0395848: involved in, IEA
- non-protein coding lnc-HOXA10-1:4: involved in, IEA
- HSALNT0330179: involved in, IEA
- microRNA miR-24-precursor-9: involved in, IEA
- Hsa-Mir-145_pre stem-loop: involved in, IEA
- HSALNT0009697: involved in, IEA
- Hsa-Mir-320-P1_pre stem-loop: involved in, IEA
- novel transcript, antisense to CHRM2: involved in, IEA
- HSALNT0353738: involved in, IEA
- HSALNT0384071: involved in, IEA
- lin-4 microRNA precursor: involved in, IEA
- HSALNT0186638: involved in, IEA
- Hsa-Mir-8-P2a_pre stem-loop: involved in, IEA
- HSALNT0216051: involved in, IEA
- Hsa-Mir-455-v2_pre stem-loop: involved in, IEA
- non-protein coding lnc-TSPOAP1-1:4: involved in, IEA
- HSALNT0334616: involved in, IEA
- Hsa-Mir-17-P4a_pre stem-loop: involved in, IEA
- HSALNT0131020: involved in, IEA
- PREDICTED lncRNA (TCONS_00214859): involved in, IEA
- MIR1253
- Hsa-Mir-430-P11_pre stem-loop: involved in, IEA
- PREDICTED lncRNA (TCONS_00126195): involved in, IEA
- non-protein coding lnc-CRCP-1:1: involved in, IEA
- HSALNT0143864: involved in, IEA
- non-protein coding lnc-RPRD1A-5:4: involved in, IEA
- HSALNT0120188: involved in, IEA
- Hsa-Mir-430-P31b_pre stem-loop: involved in, IEA
- Hsa-Mir-143_pre stem-loop: involved in, IEA
- novel transcript, sense intronic to HOXB3: involved in, IEA
- Hsa-Mir-430-P24_pre stem-loop: involved in, IEA
- HSALNT0224293: involved in, IEA
- HSALNT0141653: involved in, IEA
- non-protein coding lnc-OTOP1-5:1: involved in, IEA
- Hsa-Mir-124-P3-v2_pre stem-loop: involved in, IEA
- HSALNT0296530: involved in, IEA
- microRNA miR-19b-precursor-X: involved in, IEA
- Hsa-Mir-430-P39_pre stem-loop: involved in, IEA
- HSALNT0101609: involved in, IEA
- HSALNT0152345: involved in, IEA
- Hsa-Mir-148-P1_pre stem-loop: involved in, IEA
- HSALNT0108282: involved in, IEA
- non-protein coding lnc-SBK2-1:1: involved in, IEA
- HSALNT0107169: involved in, IEA
- RNA, 45S pre-ribosomal N3 (RNA45SN3): involved in, IEA
- Hsa-Mir-29-P2b_pre stem-loop: involved in, IEA
- Hsa-Mir-874_pre stem-loop: involved in, IEA
- microRNA miR-91: involved in, IDA (has input VEGFA) PMID:17205120; IMP (has input BCL2L11) PMID:19136465
- Hsa-Mir-192-P2_pre stem-loop: involved in, IEA
- HSALNT0107172: involved in, IEA
- HSALNT0076349: involved in, IEA
- lncMGC2: involved in, IEA
- non-protein coding lnc-GNG5-9:6: involved in, IEA
- maternally expressed 3: involved in, IEA
- Hsa-Mir-203-v1_pre stem-loop: involved in, IEA
- LHRI_LNC1552.8: involved in, IEA
- Hsa-Mir-92-P1a_pre stem-loop: involved in, IEA
- microRNA mir-1178: involved in, IEA
- microRNA hsa-mir-3529 precursor: involved in, IEA
- Hsa-Mir-15-P2a_pre stem-loop: involved in, IEA
- non-protein coding lnc-DAPP1-4:1: involved in, IEA
- microRNA mir-544: involved in, IEA
- Hsa-Mir-124-P1-v2_pre stem-loop: involved in, IEA
- HSALNT0017518: involved in, IEA
- HSALNT0290175: involved in, IEA
- Hsa-Mir-133-P1-v2_pre stem-loop: involved in, IEA
- Hsa-Mir-154-P24_pre stem-loop: involved in, IEA
- HSALNT0229189: involved in, IEA
- HSALNT0060646: involved in, IEA
- Hsa-Mir-130-P1c_pre stem-loop: involved in, IEA
- Hsa-Mir-154-P19_pre stem-loop: involved in, IEA
- novel transcript: involved in, IEA
- Hsa-Mir-430-P3_pre stem-loop: involved in, IEA
- Hsa-Mir-154-P11_pre stem-loop: involved in, IEA
- Hsa-Mir-671_pre stem-loop: involved in, IEA
- mir-8/mir-141/mir-200 microRNA precursor family: involved in, IEA
- Hsa-Mir-320-P2a_pre stem-loop: involved in, IEA
- HSALNT0287343: involved in, IEA
- LHRI_LNC1842.2: involved in, IEA
- novel transcript (ENSG00000288246.1): involved in, IEA
- Hsa-Mir-142-P2-v3_pre stem-loop: involved in, IEA
- Hsa-Mir-29-P2d_pre stem-loop: involved in, IEA
- maternally expressed 3, transcript variant 19 (MEG3): involved in, IEA
- PREDICTED lncRNA (TCONS_00011099): involved in, IEA
- HSALNT0089743: involved in, IEA
- HSALNT0405090: involved in, IEA
- non-protein coding lnc-KAT5-2:1: involved in, IEA
- HSALNT0394648: involved in, IEA
- HSALNT0021622: involved in, IEA
- HSALNT0096065: involved in, IEA
- HSALNT0368716: involved in, IEA
- HSALNT0354829: involved in, IEA
- Hsa-Mir-430-P4_pre stem-loop: involved in, IEA
- Hsa-Mir-15-P2c_pre stem-loop: involved in, IEA
- MIR1302-9 host gene: involved in, IEA

Further genes annotated to more specific terms (23):
AGO1, AGO2, AGO3, AGO4, CNOT6, CNOT7, CNOT8, DDX6, EIF4E2, EIF4ENIF1, EIF4G1, MIR103B1, MIR1271, MIR211, MIR379, MIR4286, MIR6086, MIR659, RAN, RBM4, TRIM71, XPO5, ZFP36

Identifier: GO:0035195
Synonyms: gene silencing by microRNA; gene silencing by miRNA; microRNA-mediated gene silencing
Parent terms: is a regulatory ncRNA-mediated post-transcriptional gene silencing
Child terms with annotated genes: miRNA-mediated gene silencing by inhibition of translation (99); miRNA-mediated gene silencing by mRNA destabilization (102); pre-miRNA export from nucleus (2)
